Organism: Xenopus laevis
Source: Alliance of Genome Resources disease annotations
Evidence codes: IEA electronic annotation

Associated genes (2):
- prkaca.L (protein kinase, cAMP-dependent, alpha catalytic subunit L homeolog): implicated via orthology, IEA based on PRKACA (Hsa)
- prkaca.S (protein kinase, cAMP-dependent, alpha catalytic subunit S homeolog): implicated via orthology, IEA based on PRKACA (Hsa)

Disease: primary pigmented nodular adrenocortical disease 4
A primary pigmented nodular adrenocortical disease that has material basis in duplication on chromosome 19p13 that includes the PRKACA gene.
Identifier: DOID:0070549
Synonyms: adrenal Cushing syndrome, due to PPNAD4; chromosome 19p13 duplication syndrome; PPNAD4
Parent terms: is a autosomal dominant disease; is a primary pigmented nodular adrenocortical disease
